Organism: Homo sapiens
Source: Alliance of Genome Resources disease annotations
Evidence codes: IAGP association of genotype and phenotype

Associated genes (1):
- SH3KBP1 (SH3 domain containing kinase binding protein 1): implicated, IAGP

Disease: immunodeficiency 61
A B cell deficiency characterized by onset in early childhood of recurrent infections due to an intrinsic defect in the ability of B cells to produce antibodies that has material basis in hemizygous mutation in the SH3KBP1 gene on chromosome Xp22.12.
Identifier: DOID:0111999
Synonyms: AGMX2; IMD61; SH3KBP1-RELATED CONDITION; XLA2; X-linked agammaglobulinemia type 2
Parent terms: is a autosomal recessive disease; is a X-linked agammaglobulinemia; is a B cell deficiency
